microRNA set: sensory perception of pain (GO:0019233)
Species: Rattus norvegicus
Database: miEAA, GO Annotations indirect mature

microRNAs (11):
rno-miR-30e-5p, rno-miR-494-3p, rno-miR-290, rno-let-7d-5p, rno-miR-133a-3p, rno-miR-214-3p, rno-miR-139-5p, rno-miR-223-3p, rno-miR-190a-5p, rno-miR-27b-3p, rno-miR-132-3p
